RAB40C (Homo sapiens): relations recorded in curated interaction databases

RAB40C interacts with AHCYL1 (BioGRID) [PMID 33961781]; AMBRA1 (BioGRID) [PMID 33961781]; ANKRD27 (BioGRID) [PMID 25661869]; ANKRD28 (BioGRID) [PMID 35512830]; ANKRD44 (BioGRID) [PMID 35512830]; ANKRD52 (BioGRID) [PMID 35512830]; ARIH2 (BioGRID) [PMID 33961781]; CTU1 (BioGRID) [PMID 33961781]; CUL5 (IntAct/BioGRID) [PMID 15601820, 21145461, 28514442, 31253590, 33961781, 35512830]; DCUN1D1 (IntAct/BioGRID) [PMID 21145461]; DDA1 (BioGRID) [PMID 33961781]; ELOB (IntAct/BioGRID) [PMID 15601820, 31253590, 33961781, 35512830]; ELOC (IntAct/BioGRID) [PMID 15601820, 33961781, 35512830]; ERGIC1 (BioGRID) [PMID 33961781]; ISCA1 (BioGRID) [PMID 33961781]; PDP1 (BioGRID) [PMID 33961781]; PDPR (BioGRID) [PMID 33961781]; PPM1A (BioGRID) [PMID 33961781]; PPM1B (BioGRID) [PMID 33961781]; PPP6C (BioGRID) [PMID 35512830]; PPP6R1 (BioGRID) [PMID 35512830]; PPP6R2 (BioGRID) [PMID 35512830]; PPP6R3 (BioGRID) [PMID 35512830]; PSD (IntAct/HPRD) [PMID 16169070]; PSMG2 (BioGRID) [PMID 33961781].
RAB40C interacts with RAB40AL (BioGRID) [PMID 33961781]; RAB40B (IntAct/BioGRID) [PMID 26186194, 28514442, 33961781]; RABGGTB (IntAct/BioGRID) [PMID 26186194, 28514442, 33961781]; RBX1 (BioGRID) [PMID 33961781]; RNF7 (IntAct/BioGRID) [PMID 15601820, 33961781, 35512830]; TOE1 (IntAct/HPRD) [PMID 16169070]; USP22 (BioGRID) [PMID 33961781].